# COVID-19

Organism: Mus musculus
Source: Alliance of Genome Resources disease annotations
Evidence codes: IEA electronic annotation; TAS traceable author statement

A Coronavirus infectious disease that is characterized by fever, cough and shortness of breath and that has material basis in Severe acute respiratory syndrome coronavirus 2 (SARS-CoV-2), a subtype of Betacoronavirus pandemicum.

Associated genes (132):
- A2m (alpha-2-macroglobulin): implicated via orthology, IEA based on A2M (Hsa)
- Abo (ABO, alpha 1-3-N-acetylgalactosaminyltransferase and alpha 1-3-galactosyltransferase): implicated via orthology, IEA based on ABO (Hsa)
- Ace (angiotensin I converting enzyme): implicated via orthology, IEA based on ACE (Hsa)
- Ace2 (angiotensin converting enzyme 2): implicated, TAS (Ace2<em1(ACE2)Yowa>) PMID:32485164 | implicated via orthology, IEA based on ACE2 (Hsa)
- Agtr1a (angiotensin II receptor, type 1a): implicated via orthology, IEA based on AGTR1 (Hsa)
- Agtr1b (angiotensin II receptor, type 1b): implicated via orthology, IEA based on AGTR1 (Hsa)
- Alb (albumin): marker via orthology, IEA based on ALB (Hsa)
- Angpt2 (angiopoietin 2): marker via orthology, IEA based on ANGPT2 (Hsa)
- BC051665 (cDNA sequence BC051665): marker via orthology, IEA based on CTSL (Hsa)
- Bdh1 (3-hydroxybutyrate dehydrogenase, type 1): marker via orthology, IEA based on BDH1 (Hsa)
- Btk (Bruton agammaglobulinemia tyrosine kinase): marker via orthology, IEA based on BTK (Hsa)
- C3 (complement component 3): implicated via orthology, IEA based on C3 (Hsa)
- C4bp (complement component 4 binding protein): implicated via orthology, IEA based on C4BPA (Hsa)
- Calca (calcitonin/calcitonin-related polypeptide, alpha): marker via orthology, IEA based on CALCA (Hsa)
- Ccl11 (C-C motif chemokine ligand 11): marker via orthology, IEA based on CCL8 (Hsa)
- Ccl12 (C-C motif chemokine ligand 12): marker via orthology, IEA based on CCL2 (Hsa), CCL7 (Hsa); IEA based on CCL2 (Hsa), CCL8 (Hsa)
- Ccl2 (C-C motif chemokine ligand 2): marker via orthology, IEA based on CCL2 (Hsa)
- Ccl27a (C-C motif chemokine ligand 27A): marker via orthology, IEA based on CCL27 (Hsa)
- Ccl27al (C-C motif chemokine ligand 27A like): marker via orthology, IEA based on CCL27 (Hsa)
- Ccl27b (C-C motif chemokine ligand 27b): marker via orthology, IEA based on CCL27 (Hsa)
- Ccl3 (C-C motif chemokine ligand 3): marker via orthology, IEA based on CCL3 (Hsa)
- Ccl4 (C-C motif chemokine ligand 4): marker via orthology, IEA based on CCL4 (Hsa)
- Ccl5 (C-C motif chemokine ligand 5): marker via orthology, IEA based on CCL5 (Hsa)
- Ccl7 (C-C motif chemokine ligand 7): marker via orthology, IEA based on CCL7 (Hsa)
- Ccl8 (C-C motif chemokine ligand 8): marker via orthology, IEA based on CCL8 (Hsa)
- Cd4 (CD4 antigen): marker via orthology, IEA based on CD4 (Hsa)
- Cd8a (CD8 subunit alpha): marker via orthology, IEA based on CD8A (Hsa)
- Cfh (complement component factor h): implicated via orthology, IEA based on CFH (Hsa)
- Cfhr4 (complement factor H-related 4): implicated via orthology, IEA based on CFH (Hsa)
- Crp (C-reactive protein, pentraxin-related): marker via orthology, IEA based on CRP (Hsa)
- Csf1 (colony stimulating factor 1 (macrophage)): marker via orthology, IEA based on CSF1 (Hsa)
- Csf2 (colony stimulating factor 2 (granulocyte-macrophage)): marker via orthology, IEA based on CSF2 (Hsa)
- Csf3 (colony stimulating factor 3 (granulocyte)): marker via orthology, IEA based on CSF3 (Hsa)
- Cts3 (cathepsin 3): marker via orthology, IEA based on CTSL (Hsa)
- Cts8 (cathepsin 8): marker via orthology, IEA based on CTSL (Hsa)
- Ctsd (cathepsin D): marker via orthology, IEA based on CTSD (Hsa)
- Ctsj (cathepsin J): marker via orthology, IEA based on CTSL (Hsa)
- Ctsl (cathepsin L): marker via orthology, IEA based on CTSL (Hsa)
- Ctsm (cathepsin M): marker via orthology, IEA based on CTSL (Hsa)
- Ctss (cathepsin S): marker via orthology, IEA based on CTSS (Hsa)
- Cxcl1 (C-X-C motif chemokine ligand 1): marker via orthology, IEA based on CXCL2 (Hsa)
- Cxcl10 (C-X-C motif chemokine ligand 10): marker via orthology, IEA based on CXCL10 (Hsa)
- Cxcl16 (C-X-C motif chemokine ligand 16): marker via orthology, IEA based on CXCL16 (Hsa)
- Cxcl2 (C-X-C motif chemokine ligand 2): marker via orthology, IEA based on CXCL2 (Hsa)
- Cxcl3 (C-X-C motif chemokine ligand 3): marker via orthology, IEA based on CXCL2 (Hsa)
- Cxcl9 (C-X-C motif chemokine ligand 9): marker via orthology, IEA based on CXCL9 (Hsa)
- Elane (elastase, neutrophil expressed): marker via orthology, IEA based on ELANE (Hsa)
- F2 (coagulation factor II): marker via orthology, IEA based on F2 (Hsa)
- F3 (coagulation factor III, tissue factor): implicated via orthology, IEA based on F3 (Hsa)
- Fgf2 (fibroblast growth factor 2): marker via orthology, IEA based on FGF2 (Hsa)
- Fth1 (ferritin heavy polypeptide 1): marker via orthology, IEA based on FTH1 (Hsa)
- Ftl1 (ferritin light polypeptide 1): marker via orthology, IEA based on FTL (Hsa)
- Ftl2-ps (ferritin light polypeptide 2, pseudogene): marker via orthology, IEA based on FTL (Hsa)
- Fut2 (fucosyltransferase 2): implicated via orthology, IEA based on FUT2 (Hsa)
- Fut2b (fucosyltransferase 2B): implicated via orthology, IEA based on FUT2 (Hsa)
- Gc (vitamin D binding protein): implicated via orthology, IEA based on GC (Hsa)
- Gfap (glial fibrillary acidic protein): marker via orthology, IEA based on GFAP (Hsa)
- Gstt1 (glutathione S-transferase, theta 1): implicated via orthology, IEA based on GSTT1 (Hsa)
- Gzmb (granzyme B): marker via orthology, IEA based on GZMB (Hsa)
- Gzmc (granzyme C): marker via orthology, IEA based on GZMB (Hsa)
- Gzmd (granzyme D): marker via orthology, IEA based on GZMB (Hsa)
- Gzme (granzyme E): marker via orthology, IEA based on GZMB (Hsa)
- Gzmf (granzyme F): marker via orthology, IEA based on GZMB (Hsa)
- Gzmg (granzyme G): marker via orthology, IEA based on GZMB (Hsa)
- Gzmn (granzyme N): marker via orthology, IEA based on GZMB (Hsa)
- H2-D1 (histocompatibility 2, D region locus 1): implicated via orthology, IEA based on HLA-B (Hsa), HLA-C (Hsa)
- H2-K1 (histocompatibility 2, K1, K region): implicated via orthology, IEA based on HLA-B (Hsa), HLA-C (Hsa)
- H2-L (histocompatibility 2, D region locus L): implicated via orthology, IEA based on HLA-B (Hsa), HLA-C (Hsa)
- H2-M10.1 (histocompatibility 2, M region locus 10.1): implicated via orthology, IEA based on HLA-B (Hsa), HLA-C (Hsa)
- H2-M10.2 (histocompatibility 2, M region locus 10.2): implicated via orthology, IEA based on HLA-B (Hsa), HLA-C (Hsa)
- H2-M10.4 (histocompatibility 2, M region locus 10.4): implicated via orthology, IEA based on HLA-B (Hsa), HLA-C (Hsa)
- H2-M2 (histocompatibility 2, M region locus 2): implicated via orthology, IEA based on HLA-B (Hsa), HLA-C (Hsa)
- H2-M3 (histocompatibility 2, M region locus 3): implicated via orthology, IEA based on HLA-B (Hsa), HLA-C (Hsa)
- H2-Q1 (histocompatibility 2, Q region locus 1): implicated via orthology, IEA based on HLA-B (Hsa), HLA-C (Hsa)
- H2-Q10 (histocompatibility 2, Q region locus 10): implicated via orthology, IEA based on HLA-B (Hsa), HLA-C (Hsa)
- H2-Q2 (histocompatibility 2, Q region locus 2): implicated via orthology, IEA based on HLA-B (Hsa), HLA-C (Hsa)
- H2-Q4 (histocompatibility 2, Q region locus 4): implicated via orthology, IEA based on HLA-B (Hsa), HLA-C (Hsa)
- H2-Q6 (histocompatibility 2, Q region locus 6): implicated via orthology, IEA based on HLA-B (Hsa), HLA-C (Hsa)
- H2-Q7 (histocompatibility 2, Q region locus 7): implicated via orthology, IEA based on HLA-B (Hsa), HLA-C (Hsa)
- H2-Q8 (histocompatibility 2, Q region locus 8): implicated via orthology, IEA based on HLA-B (Hsa), HLA-C (Hsa)
- H2-T23 (histocompatibility 2, T region locus 23): implicated via orthology, IEA based on HLA-B (Hsa), HLA-C (Hsa)
- Hgf (hepatocyte growth factor): marker via orthology, IEA based on HGF (Hsa)
- Ifitm1 (interferon induced transmembrane protein 1): implicated via orthology, IEA based on IFITM3 (Hsa)
- Ifitm2 (interferon induced transmembrane protein 2): implicated via orthology, IEA based on IFITM3 (Hsa)
- Ifitm3 (interferon induced transmembrane protein 3): implicated via orthology, IEA based on IFITM3 (Hsa)
- Ifitm6 (interferon induced transmembrane protein 6): implicated via orthology, IEA based on IFITM3 (Hsa)
- Ifitm7 (interferon induced transmembrane protein 7): implicated via orthology, IEA based on IFITM3 (Hsa)
- Ifnb1 (interferon beta 1, fibroblast): implicated via orthology, IEA based on IFNB1 (Hsa)
- Ifng (interferon gamma): marker via orthology, IEA based on IFNG (Hsa)
- Ifnl2 (interferon lambda 2): implicated via orthology, IEA based on IFNL1 (Hsa)
- Ifnl3 (interferon lambda 3): implicated via orthology, IEA based on IFNL1 (Hsa)
- Il10 (interleukin 10): marker via orthology, IEA based on IL10 (Hsa)
- Il13 (interleukin 13): marker via orthology, IEA based on IL13 (Hsa)
- Il17a (interleukin 17A): marker via orthology, IEA based on IL17A (Hsa)
- Il18 (interleukin 18): marker via orthology, IEA based on IL18 (Hsa)
- Il1b (interleukin 1 beta): marker via orthology, IEA based on IL1B (Hsa)
- Il1r1 (interleukin 1 receptor, type I): marker via orthology, IEA based on IL1R1 (Hsa)
- Il2 (interleukin 2): marker via orthology, IEA based on IL2 (Hsa)
- Il2ra (interleukin 2 receptor, alpha chain): marker via orthology, IEA based on IL2RA (Hsa)
- Il2rb (interleukin 2 receptor, beta chain): marker via orthology, IEA based on IL2RB (Hsa)
- Il2rg (interleukin 2 receptor, gamma chain): marker via orthology, IEA based on IL2RG (Hsa)
- Il4 (interleukin 4): marker via orthology, IEA based on IL4 (Hsa)
- Il6 (interleukin 6): marker via orthology, IEA based on IL6 (Hsa)
- Il7 (interleukin 7): marker via orthology, IEA based on IL7 (Hsa)
- Il9 (interleukin 9): marker via orthology, IEA based on IL9 (Hsa)
- Kir3dl1 (killer cell immunoglobulin-like receptor, three domains, long cytoplasmic tail, 1): implicated via orthology, IEA based on KIR3DS1 (Hsa)
- Kir3dl2 (killer cell immunoglobulin-like receptor, three domains, long cytoplasmic tail, 2): implicated via orthology, IEA based on KIR3DS1 (Hsa)
- Lcn2 (lipocalin 2): marker via orthology, IEA based on LCN2 (Hsa)
- Lgals3 (lectin, galactose binding, soluble 3): marker via orthology, IEA based on LGALS3 (Hsa)
- Mb (myoglobin): marker via orthology, IEA based on MB (Hsa)
- Mill1 (MHC I like leukocyte 1): marker via orthology, IEA based on MICA (Hsa)
- Mill2 (MHC I like leukocyte 2): marker via orthology, IEA based on MICA (Hsa)
- Mmp1a (matrix metallopeptidase 1a (interstitial collagenase)): marker via orthology, IEA based on MMP1 (Hsa)
- Mmp1b (matrix metallopeptidase 1b (interstitial collagenase)): marker via orthology, IEA based on MMP1 (Hsa)
- Mmp2 (matrix metallopeptidase 2): marker via orthology, IEA based on MMP2 (Hsa)
- Mmp8 (matrix metallopeptidase 8): marker via orthology, IEA based on MMP8 (Hsa)
- Nefl (neurofilament, light polypeptide): marker via orthology, IEA based on NEFL (Hsa)
- Nppb (natriuretic peptide type B): marker via orthology, IEA based on NPPB (Hsa)
- Nrp1 (neuropilin 1): marker via orthology, IEA based on NRP1 (Hsa)
- Pdgfb (platelet derived growth factor subunit B): marker via orthology, IEA based on PDGFB (Hsa)
- Plg (plasminogen): implicated via orthology, IEA based on PLG (Hsa)
- Retn (resistin): marker via orthology, IEA based on RETN (Hsa)
- Sele (selectin, endothelial cell): marker via orthology, IEA based on SELE (Hsa)
- Serpinf2 (serine (or cysteine) peptidase inhibitor, clade F, member 2): implicated via orthology, IEA based on SERPINF2 (Hsa)
- Serping1 (serine (or cysteine) peptidase inhibitor, clade G, member 1): implicated via orthology, IEA based on SERPING1 (Hsa)
- Thbs1 (thrombospondin 1): marker via orthology, IEA based on THBS1 (Hsa)
- Tlr7 (toll-like receptor 7): implicated via orthology, IEA based on TLR7 (Hsa)
- Tlr8 (toll-like receptor 8): marker via orthology, IEA based on TLR8 (Hsa)
- Tnf (tumor necrosis factor): marker via orthology, IEA based on TNF (Hsa)
- Tnnt2 (troponin T2, cardiac): marker via orthology, IEA based on TNNT2 (Hsa)
- Vegfa (vascular endothelial growth factor A): marker via orthology, IEA based on VEGFA (Hsa)
- Zp3r (zona pellucida 3 receptor): implicated via orthology, IEA based on C4BPA (Hsa)

Further genes annotated to more specific terms (7):
Hbb-bs, Vdr, Hbb-bt, Hbb-b1, Hbb-bh2, Tlr3, Hbb-b2

Identifier: DOID:0080600
Synonyms: 2019-nCoV infection; 2019 Novel Coronavirus (2019-nCoV); COVID19; SARS-CoV-2 infection
Parent terms: is a Coronavirus infectious disease
Child terms with annotated genes: critical COVID-19 (3); severe COVID-19 (10); X-Linked immunodeficiency 74 (1)
